map kinase phosphatase activity
Homo sapiens, Harmonizome dataset GO Molecular Function Annotations

Catalysis of the reaction: a phosphorylated MAP kinase + H2O = a MAP kinase + phosphate. (Gene Ontology, GO_0033549)

Link: http://amigo.geneontology.org/amigo/term/GO:0033549
Set type: molecular function
Association: gene-molecular function associations from curated gene annotations
Measurement: association by literature curation

Genes (14):
- DUSP18 (dual specificity phosphatase 18)
- DUSP1 (dual specificity phosphatase 1)
- DUSP5 (dual specificity phosphatase 5)
- DUSP16 (dual specificity phosphatase 16)
- DUSP2 (dual specificity phosphatase 2)
- DUSP10 (dual specificity phosphatase 10)
- DUSP7 (dual specificity phosphatase 7)
- DUSP8 (dual specificity phosphatase 8)
- DUSP14 (dual specificity phosphatase 14)
- DUSP4 (dual specificity phosphatase 4)
- DUSP9 (dual specificity phosphatase 9)
- DUSP6 (dual specificity phosphatase 6)
- DUSP21 (dual specificity phosphatase 21)
- DUSP3 (dual specificity phosphatase 3)
